Organism: Danio rerio
Source: Alliance of Genome Resources disease annotations
Evidence codes: IEA electronic annotation

Associated genes (1):
- uqcrq (ubiquinol-cytochrome c reductase, complex III subunit VII): implicated via orthology, IEA based on UQCRQ (Hsa)

Disease: mitochondrial complex III deficiency nuclear type 4
A mitochondrial complex III deficiency that has material basis in homozygous mutation in the UQCRQ gene on chromosome 5q31.
Identifier: DOID:0080113
Synonyms: MC3DN4; UQCRQ-RELATED CONDITION
Parent terms: is a mitochondrial complex III deficiency
